GO term: L-leucine biosynthetic process
Species: Canis lupus familiaris
Database: Gene Ontology annotations
Description: The chemical reactions and pathways resulting in the formation of L-leucine, 2-amino-4-methylpentanoic acid.
Identifier: GO:0009098
Synonyms: L-leucine anabolism; L-leucine biosynthesis; L-leucine formation; L-leucine synthesis
Parent terms: is a L-leucine metabolic process; is a pyruvate family amino acid biosynthetic process; is a branched-chain amino acid biosynthetic process
Aspect: biological process
Evidence codes: IEA electronic annotation

Genes annotated directly (2):
- BCAT2 (branched chain amino acid transaminase 2): involved in, IEA
- BCAT1 (branched chain amino acid transaminase 1): involved in, IEA
